Disease: inflammatory and toxic neuropathy
Species: Rattus norvegicus
Database: Rat Genome Database disease ontology annotations
Description: A neuropathy that is caused by drug ingestion, drug or chemical abuse, or industrial chemical exposure from the workplace or the environment.
Identifier: DOID:2537
Parent terms: is a neuropathy
Child terms with annotated genes: alcoholic neuropathy (5); polyneuropathy due to drug (2)
Evidence codes: IMP mutant phenotype

Genes annotated directly (1):
- Htr2a (5-hydroxytryptamine receptor 2A): treatment, IMP PMID:17888573; IMP PMID:18930597

Further genes annotated to more specific terms (7):
Ercc4 Ercc6 Grm5 Igf1 Igf1r Igf2 Nr3c1
